# TMPO

Organism: Homo sapiens
Source: miEAA, NPInter precursor

microRNAs (4):
hsa-mir-1296 hsa-mir-1301 hsa-mir-320a hsa-mir-421
